# nucleotide-binding oligomerization domain containing 2 signaling pathway

Organism: Xenopus laevis
Source: Gene Ontology annotations
Aspect: biological process
Evidence codes: IEA electronic annotation; ISS sequence or structural similarity

The series of molecular signals initiated by the binding of a ligand (such as a bacterial peptidoglycan) to a cytoplasmic nucleotide-binding oligomerization domain containing 2 (NOD2) protein receptor, and ending with regulation of a downstream cellular process.

Genes annotated directly (3):
- ripk2.L (receptor interacting serine/threonine kinase 2 L homeolog): acts upstream of or within, IEA
- xiap.L (X-linked inhibitor of apoptosis L homeolog): acts upstream of or within, ISS
- ripk2.S (receptor interacting serine/threonine kinase 2 S homeolog): acts upstream of or within, IEA

Identifier: GO:0070431
Synonyms: NOD2 signaling pathway; nucleotide-binding oligomerization domain containing 2 signalling pathway
Parent terms: is a nucleotide-binding domain, leucine rich repeat containing receptor signaling pathway
